microRNA set: MPP6
Species: Homo sapiens
Database: miEAA, miRTarBase mature

microRNAs (24):
- hsa-miR-1277-5p
- hsa-miR-130a-5p
- hsa-miR-190a-3p
- hsa-miR-197-3p
- hsa-miR-23a-3p
- hsa-miR-23b-3p
- hsa-miR-23c
- hsa-miR-25-3p
- hsa-miR-329-3p
- hsa-miR-362-3p
- hsa-miR-3671
- hsa-miR-3680-5p
- hsa-miR-3941
- hsa-miR-4789-3p
- hsa-miR-4789-5p
- hsa-miR-4798-3p
- hsa-miR-5011-5p
- hsa-miR-5692b
- hsa-miR-5692c
- hsa-miR-603
- hsa-miR-6511a-3p
- hsa-miR-6511b-3p
- hsa-miR-8076
- hsa-miR-8485
